GO term: sensory perception of sweet taste
Species: Bos taurus
Database: Gene Ontology annotations
Description: The series of events required to receive a sweet taste stimulus, convert it to a molecular signal, and recognize and characterize the signal. This is a neurological process.
Identifier: GO:0050916
Synonyms: sweet taste perception
Parent terms: is a sensory perception of taste
Child terms with annotated genes: detection of chemical stimulus involved in sensory perception of sweet taste (2)
Aspect: biological process
Evidence codes: IBA biological aspect of ancestor; IEA electronic annotation

Genes annotated directly (5):
- TAS1R2 (taste 1 receptor member 2): involved in, IBA; IEA
- GNAT3 (G protein subunit alpha transducin 3): involved in, IBA
- CALHM1 (calcium homeostasis modulator 1): involved in, IEA
- RGS21 (regulator of G protein signaling 21): involved in, IEA
- TAS1R3 (taste 1 receptor member 3): involved in, IBA; IEA
